# PMC6996923-elife-46981-supp4.xlsx-KO Up Only Vs OCT4-Column ID

Organism: Homo sapiens
Source: Enrichr library Rummagene signatures
Set type: gene sets mined from supplementary tables of open-access papers
Resource: https://rummagene.com/

Labelled up (1139):
CSTF1 MICAL1 H4C1 WASHC2A CNTLN PLXNC1 POLR2E EIF3A RAB1B PDPK2P RPL26L1 CD99 ALKBH5 HNRNPA1L3 ZIC1 CCDC124 IFIT1B CLPP WIZ NR2C2 ZFAND2A EXOSC10 IL21R HOXC5 PNISR
H4C15 NUP214 CASP2 GALNT18 TCTA PATL1 POLE3 AK3 CLSTN2 SEC23A H4C6 MTERF4 DNASE1 PLS3 GABARAP XYLT2 ZNF618 PRPF31 NOP14 H2AC4 FIP1L1 YY1AP1 CCDC71 CEP250 KIAA2013
ITIH5 LAPTM4A LOXL2 ITGA11 PPIB CCL11 EXOSC4 AP3S1 TMEM88 WBP4 BOD1L1 LRRC37B RBMX EEA1 SHOC2 ERI2 SYNE2 OXA1L PCDHGB7 SMURF2 MYO1C CDKAL1 UBXN2B ZSWIM7 RAP1BL
EBAG9 NOL8 UTP11 ST13P5 MPHOSPH8 CYGB TCEAL3 GPX8 PDPK1 ARL3 PCNT SH3GL1 NCOA5 COXFA4L2 CEP55 GNB1 ZNF48 HOXB4 DEPDC5 CD248 WASF3 ABCA3 ZNF653 GORASP1 ATXN1L
SKA3 NXF1 COPS7A DDX41 EIF5B EPS15L1 AKT2 VEGFA PDGFRB ARL8A CCL2 FOXO3 PSEN1 COL14A1 RPS2 R3HDM2 DHX57 SDR39U1 NSA2 DDX6 PRPF38B MIA3 PLEKHA8 TRAM2 RPL26
RNPC3 ATF5 GXYLT1 PPME1 SLC66A1 DUS3L BGN GDE1 TOR1AIP1 TCEANC2 TOMM5 GPN2 VPS72 DISC1 EIF4EBP1 PRPF39 TMUB1 RAB1C SYNM CCIN RBM42 GPATCH2L NSMF TSEN2 RNF187
ZNF790 FAM120C H4C5 DENND5A GPAM ERCC6L2 H2BC13 CFL1 VAMP3 VPS35 MLX ERO1A H2AX FNBP4 LEO1 ZC3H13 CAPNS1 RPGR ANP32A TMEM39B CENPO RANBP10 LEFTY1 DPH3 CRTC2
RIBC2 SDHA KLHL42 NSFL1C CYB561D1 NANOS3 H4C2 PDZD11 TAGLN2 DGAT1 NSMCE2 RTF1 UBAP1 MTF1 RERG ZNG1E HTRA1 ZDHHC1 SAFB SMC2 CCDC90B EMP1 MLLT1 ZFAND3 CHCHD5
CDK16 TRIR ZNF326 LRRC37A H4C3 CLEC16A FAM193A CABLES2 HNRNPA1 FATE1 PIAS1 BAZ1B CRMP1 NCSTN SUFU PCDHGA11 RPS23 BMERB1 RSRC2 SPECC1L ATP6AP1 MAEA PRC1 RBM6 RSPRY1
DHX16 TTLL5 ACP2 MDK ARV1 WHAMM TBC1D8 SMC4 TAB3 NDST1 PIEZO2 RIPK1 GATAD2A VCF1 ZC3H18 SERPINB6 RABEP1 DCXR FZD2 SPSB1 ST6GALNAC3 LDB1 MAN2B2 DHFR PRPF38A
SRC TOB1 RSF1 LGALS1 PITX1 YBX1 H4C4 TMEM214 GPS2 EGFL6 TFAP4 MNS1 COL15A1 SAP30L BCL6 LEF1 H4C11 RAB6C MTG2 PRP4K PLEKHG3 UBXN1 HPSE2 GGT5 RAB5C
PIGT NUP98 URGCP CCDC59 MYADM CCDC34 GMPPA DNAJC4 DOCK10 MANF BACE2 TSPAN14 IFT54 NUAK1 ANP32CP SMC6 SNRNP35 IGFBP3 VEZT SPRED2 LEFTY2 QRICH1 CMPK1 FAM50A IPO13
PCF11 FTSJ1 DDX24 CIAO1 BNC2 PJA1 ITGB1 PDCD5 FRG1 CXCL14 CDK5 PLPBP TRAK2 GTF2E2 YAE1 ELK3 MYH13 CCDC106 SGTA SPATC1L MYL6B TXN2 ARL14EP LINS1 THAP12
FAM185A DPF2 SLC6A9 SZT2 MKX ACTG2 THOC2 SYF2 ALG2 ZNF608 IFIT1 SAFB2 UNK SRSF4 BANF1 SCARA3 CALU TSR3 IDH3G EEF2 UCN3 IK IFT57 RPL30 PTGER2
UTP25 NDEL1 BRD2 JMJD6 APEX2 EIF4G3 H2AC20 ACTA2 OFD1 UBXN4 RPH3AL COPA MORC2 SPIN1 SUGP1 SAP30 NUDT16 GTF3C5 TRIP11 LDHA ZNF280C HNRNPH1 G0S2 SAXO6 ERP44
LRRFIP2 ATP10D AADAT SNAPC2 DHX38 ZBTB49 MCPH1 UBAP2L PHACTR3 BUD13 SNCAIP ZFPL1 GOLGB1 LBH INCENP RC3H1 BRD1 TXNDC5 HIF3A CSNK2A3 ZBTB33 RSL1D1 APLNR TCTN2 GBA1
HOXA2 ERG ICE1 RABL3 SRGAP1 GAS2L1 PITPNB OSCP1 CDC37 TJAP1 PPP1R10 ZBED4 STK36 GDI1 GAPVD1 LYRM4 FOXO4 ZCCHC9 SENP1 BHLHE40 CYB5B KCTD10 BRD3 CCDC146 SRGAP2
GPER1 PCIF1 NIPBL ZNG1B RPL36AL COIL XIRP2 KATNIP KANSL1 ZNF174 RNF31 MGP FAM149B1 SOX11 CALCOCO2 UMAD1 DNAJC15 CEP95 UXT POP4 MAD1L1 SLC25A20 NOC4L SCYL1 TMF1
HOXB3 BMP2K RPS20 PAF1 KRT10 PEX10 ERC1 RTL8C TCF3 RALGAPB BRPF1 FAM117A ZNF319 GOLGA5 CDKN1B NECAP1 GPATCH2 MATN2 CFAP36 ARHGAP32 YIPF3 COQ9 CPNE2 MEX3A DCLRE1C
U2AF1L4 STX18 STAM CCDC89 PRH2 EMP2 TM2D1 ABI1 TEAD2 CHRAC1 KIAA0753 ATXN7 KRIT1 RANBP3 BCL7B GAS2L3 BTF3 GORAB SEC24D DTD2 GOLIM4 COL1A1 DENND2A COG7 RPL27
RWDD1 SNRNP27 VCAN PPP1R14B LARP7 RNF25 MSN MYBPC1 EIF1AD NEMF STT3A ARID4B SKA2 HMBOX1 ZMYM5 EFNA2 WASHC3 TUBB6 KAT6B ZHX2 SLC25A37 PAXIP1 AUP1 USP4 FZD10
CSNK2B PON2 CAMK2N1 JDP2 HIGD2B TUBA4A PTP4A2 MARCKSL1 ARHGAP24 PTTG1IP MBD2 RBBP6 PTPRT EPDR1 TBC1D24 PRL MYH7B ANK2 NUPR1 RNF214 VPS36 NAA80 KNL1 PPIL2 NABP2
RMC1 CAPRIN1 DYNLRB1 TNRC6C NAA35 CILP TYW1 GOLM2 ITGA8 ZFP90 ALKBH3 MYL12B CPSF7 GORASP2 KMT2E NDUFAF5 MSANTD2 TADA3 CYYR1 DCAF8 SIM2 DAB2IP MPHOSPH10 INAFM1 SLX4IP
FKBP2 BLOC1S3 PIGU DRAP1 SGPL1 NFX1 PTRHD1 NCOR1 FARSA IGFBP4 PRH1 PRKAG1 SLC25A23 BBS10 PLCD4 DNAJC14 SNRNP48 STX2 S100A11 EDC4 FITM2 COX20 SRPX2 ZFP36L1 BAZ2B
GNG11 PSMF1 NEDD1 KRCC1 DNAJC17 BLTP1 IRX3 ATF6B TMEM176B ZNF385C CCN4 EMC10 WNK1 FOXO1 PSME3IP1 RPS11 TSPAN33 TIPRL TIMM22 EIF3J RAB18 SPARCL1 TXNL1 SKIDA1 PABIR1
VAPB BEX4 AKAP12 GADD45GIP1 UBE2R2 SUPT20H JAKMIP2 OGN TAF3 CETN2 CMTM1 HSPA1A CEP295 CEP128 FBXO38 KCTD11 SVEP1 POLR1A CNOT2 POLR2J3 EIF3H MAN1C1 ADAMTS16 CFAP20 IFFO1
PTK7 TMEM268 MRPS5 WASF2 RPS24 RAC1 XPNPEP1 MALT1 ZNG1C LUC7L3 GINM1 CLCN6 MKNK1 FAF2 SCAF8 HOXB9 OGG1 PRB4 GABRB2 TMEM138 CENPP KIF15 GATC MED19 HMGB1
VPS52 TIMM10B ATXN2 GFRA1 ATP6V1F OLFML3 CFDP1 ATOSB PDE4B NOX4 HIRIP3 UROS LATS1 MRRF ARCN1 MGST2 DPH3P1 TUG1 CIRSR USP22 CSNK2A1 SMARCC2 TBX3 CD44 WAC
CTTNBP2NL WDR55 BIN3 HAS2 NONO MRPS10 TMEM178A NTAN1 PGD NHLRC3 H4C12 SOX9 AP3M1 ZFR POGZ DPY19L1 NEFH RBM28 ELOVL1 ZMYM4 RAB6A TMEM255A ZNF236 GSK3A NUTF2
RAB8A CPAP SGF29 H4C8 MAN1A1 CCDC112 SNRK DPM3 CCAR1 TAF10 RPL22 PIK3C2B DDX20 MARK3 RSRC1 ADAM17 ARHGAP29 ST13P4 CHCHD3 ATRX NEIL3 SAP30BP IFI44L PPP2R2D ZXDC
RAF1 PLEKHA4 PCBD1 POLR3C RTKN IL1R1 TPM4 CHST12 TNS2 H4C14 AGGF1 NDE1 YIPF5 XPNPEP2 CALD1 FLOT1 RNF113A POLH ARID2 AKIRIN2 OPA3 IQCK UBAP2 RPL28 SYAP1
MAPK7 CHM SH3RF3 SCFD2 GIPC1 GAREM1 SETMAR PPP2R5D FAM32A SH3BGRL3 MAU2 SNX3 DUSP4 RNF24 DYNLT2 ACBD3 EML4 SGCE PRB3 LRRC37A3 DYRK4 AIFM1 PIAS3 SAMD15 AMER1
SPSB4 RABL2A NGRN NUDCD3 PHF3 ZBTB35 PCM1 WDR25 PAK2 SARS1 CZIB REP15 SMG9 TBCCD1 GON4L TTC21B EN1 GPRIN3 TWSG1 MYLK2 ELMO2 POLR2J CCDC91 TBP HS6ST2
DOK7 GNG5B GALNT14 DCTN6 FERMT2 NXPE3 TECPR2 LAMTOR3 SVBP SEC24C GNAZ TERF2 TRAM1 PIN1 H4C16 SRP72 TMEM11 FBLN5 PET100 LRP6 ZNF689 WIPF2 IDH3B ALDH1L2 PRKRIP1
CTF1 TMOD2 GRAMD1B UBE2I TAOK2 TRMO NECAP2 SNAPC3 RNF111 BET1L CYB5R3 FYRD1 HNRNPR DDA1 BBOF1 RAP1B PKM L3MBTL3 SPG11 ZSCAN22 CNOT4 KPNA1 KCTD21 GTPBP2 STX4
EDF1 RTTN HNRNPUL2 TYW1B RPGRIP1L RTL8B SUMO3 NCK2 KLHDC8A ALDOA CFAP68 H2BC18 VPS29 RCN3 TTC9C ITGA1 EIF4G2 MOSPD3 SERPINH1 RAD23A PDHA1 CHAMP1 TCERG1 POMT2 MOCS2
CLDN15 TMEM25 PLEKHA8P1 JMJD8 ECPAS ARHGAP21 POSTN AP2A2 CADM1 IGF1 IRX5 RDX VAMP4 UBQLN2 DHFR2 DNAJC30 POLR2J2 OLFM4 SLC27A4 NR3C1 GOSR1 PLAC8L1 SP9 TMEM179B RAB30
CCDC66 ZBTB12 BCLAF1 TOPBP1 CAST MRPL24 BLTP2 EHD2 DHX8 PLEKHA6 AXIN2 WIPI1 TMSB10 ZSCAN12 RAB6D CACNA1G ZC3H7B POPDC1 SEC24A PRB1 ANKRD13D MTIF3 MRPS11 KDM2A MRPS14
SEC61A1 RAB7A EFCAB14 PREB LMNB2 OST4 DCTN1 ZBED5 PFDN1 ZNF580 B4GALT3 MDH2 LAMC1 NSRP1 RGMA INSYN2A CACNB3 PRSS12 EIF3M MAPK1IP1L PRB2 AQP1 CYTL1 CLK2 RCAN1
ST13 NSUN6 ZNF592 HTRA3 RYK SYNCRIP SYTL2 SLC39A6 SUPT6H RABL2B DDX19A TUBE1 LMNB1 GALM PPIL4 HOXB7 FOXO6 TRIM26 ALX1 BDKRB2 GIGYF2 PTPN9 TNS3 SUB1 ZNF827
SHARPIN ADAMTS6 NDUFV3 CALR TIMP1 RNF20 RBMX2 RBM26 ZNF771 UBE2Q2 SMOC2 RIMOC1 STRA6 TRIM8 PUM1 SLC35A4 SART1 LRIF1 UBQLN4 H2AC21 LTBP1 LRRC37A2 DUSP11 EYA2 IGFBP7
DRC9 TBX18 PSMC3IP UBP1 PSMD8 TXNDC15 RTL8A R3HCC1 MAVS EMSY TMEM51 CSPP1 SMC1A CIZ1 FOXRED2 FADS2 RAB3IL1 TSPAN15 TMEM79 H4C9 HOXC8 PAPSS1 ELAVL1 TSC22D2 RIOK1
IPO9 DEDD TMEM39A TXLNA LYPD1 MTMR10 TMED10 ZDHHC6 STAMBP POLDIP2 HOXC6 MAP3K7 CHTOP CXXC1 STUB1 WASHC2C PHAF1 PBX1 NSMCE3 H2AC8 CORO1C DMAC2 MVD RYR3 MYL12A
COL23A1 TAF2 LARP6 RIC8A DNM1L TAB2 ANKRD17 NME4 SCYL3 TCEAL5 LDLRAD4 SEC62 PTPRA GNG5 MPV17 DCAF1 CHD4 VIPAS39 MSL2 SGCG RBFA RAB11B IP6K2 HNRNPA1L2 HIGD2A
IGFN1 GLI3 NSMAF AMBRA1 ELN RPS25 PTMS EIF3G ZNG1A RUNX1T1 INTS4 MTRES1 CCDC12 CCL13 GPR75 URM1 H4C13 TRAPPC1 KPNA4 RPL36A ASCC2 ZNF830 CCL8 MFAP2 CENPT
DCP1B RPL11 SS18 CEP162 TMEM132C ZNG1F RHOJ TCTN1 TMEM120A ZNFX1 RNASEH2C CNGA3 PFN1 GTF3C1

Study: PMC6996923
